# epandrial posterior lobe

Organism: Drosophila melanogaster
Source: FlyBase phenotype annotations (phenotypic class, or the anatomical structure affected)

Lobe on the posterior region of the epandrium. It is posterior to the epandrial ventral lobe and mostly covers the surstylus.

Genes whose perturbation gives this phenotype (1):
- Poxn (Pox neuro): Poxn<ΔM22-B5> PMID:12421707

Identifier: FBbt:00004841
Synonyms: dorsal branch of the ventral epandrial lobe; lateral lobe; posterior lobe; posterior process; ventral lobe; ventral process
Parent terms: is a integumentary specialization; is a male-specific anatomical entity; part of epandrium
